POM121L8P (Homo sapiens): relations recorded in curated interaction databases

POM121L8P interacts with KRT40 (BioGRID) [PMID 25416956]; KRTAP10-1 (BioGRID) [PMID 25416956]; KRTAP10-5 (BioGRID) [PMID 25416956]; KRTAP10-7 (BioGRID) [PMID 25416956]; KRTAP10-8 (BioGRID) [PMID 25416956]; KRTAP12-2 (BioGRID) [PMID 25416956]; KRTAP4-2 (BioGRID) [PMID 25416956]; KRTAP5-9 (BioGRID) [PMID 25416956]; MDFI (BioGRID) [PMID 25416956]; NOTCH2NLA (BioGRID) [PMID 25416956].